Organism: Gallus gallus
Source: Gene Ontology annotations
Aspect: biological process
Evidence codes: IBA biological aspect of ancestor; IEA electronic annotation; ISS sequence or structural similarity

Genes annotated directly (3):
- GHRL (ghrelin/obestatin prepropeptide): involved in, IBA; IEA
- ADCYAP1 (adenylate cyclase activating polypeptide 1): involved in, ISS
- SELENOT (selenoprotein T): involved in, ISS

GO term: positive regulation of growth hormone secretion
Any process that increases the frequency, rate or extent of the regulated release of growth hormone from a cell.
Identifier: GO:0060124
Parent terms: is a regulation of growth hormone secretion; is a positive regulation of peptide hormone secretion
Regulates: positively regulates growth hormone secretion
